adult locomotory behavior
Bos taurus, Gene Ontology annotations

Locomotory behavior in a fully developed and mature organism.

Identifier: GO:0008344
Synonyms: adult locomotory behaviour
Parent terms: is a locomotory behavior; is a adult behavior
Child terms with annotated genes: adult walking behavior (2)
Aspect: biological process
Evidence codes: IBA biological aspect of ancestor; IEA electronic annotation

Genes annotated directly (1):
- BTBD9 (BTB domain containing 9): involved in, IBA; IEA

Genes annotated directly: involved in, IEA (15):
SEZ6L2, PAFAH1B1, SEZ6, TUBA1A, DMRTA2, DMRT2, EN1, DMRTA1, PUM1, SEZ6L, DMRTB1, INPP5F, DMRT3, DMRTC2, DMRT1

Further genes annotated to more specific terms (2):
ARRB2, KCNMA1
